Organism: Canis lupus familiaris
Source: Gene Ontology annotations
Aspect: biological process
Evidence codes: IEA electronic annotation

Genes annotated directly (1):
- SLC4A11 (solute carrier family 4 member 11): involved in, IEA

GO term: borate transmembrane transport
The process in which borate is transported across a membrane. Borate is the anion (BO3)3-; boron is a group 13 element, with properties which are borderline between metals and non-metals.
Identifier: GO:0035445
Synonyms: borate membrane transport
Parent terms: is a borate transport; is a transmembrane transport
